SUPT7L (Homo sapiens): relations recorded in curated interaction databases

SUPT7L interacts with AK6 (HPRD) [PMID 11564863]; AR (BioGRID) [PMID 33640491]; ATXN7 (IntAct/BioGRID) [PMID 24981860]; ATXN7L2 (BioGRID) [PMID 24981860]; ATXN7L3 (IntAct/BioGRID) [PMID 24981860, 26186194, 27601583, 28514442, 33961781]; CDCA4 (BioGRID) [PMID 17141982]; CDK8 (IntAct/BioGRID) [PMID 26496610]; CTLA4 (BioGRID) [PMID 33961781]; DR1 (BioGRID) [PMID 24981860]; DYRK1A (BioGRID) [PMID 31024071]; EDC4 (BioGRID) [PMID 24981860]; ELF4 (IntAct/BioGRID) [PMID 35140242]; ENY2 (BioGRID) [PMID 24981860, 35271311]; ESR1 (IntAct/BioGRID) [PMID 31527615]; FBLN5 (BioGRID) [PMID 33961781]; H4C1 (BioGRID) [PMID 30804502]; H4C11 (BioGRID) [PMID 30804502]; H4C12 (BioGRID) [PMID 30804502]; H4C13 (BioGRID) [PMID 30804502]; H4C14 (BioGRID) [PMID 30804502]; H4C15 (BioGRID) [PMID 30804502]; H4C16 (BioGRID) [PMID 30804502]; H4C2 (BioGRID) [PMID 30804502]; H4C3 (BioGRID) [PMID 30804502]; H4C4 (BioGRID) [PMID 30804502].
SUPT7L interacts with H4C5 (BioGRID) [PMID 30804502]; H4C6 (BioGRID) [PMID 30804502]; H4C8 (BioGRID) [PMID 30804502]; H4C9 (BioGRID) [PMID 30804502]; HFE (BioGRID) [PMID 33961781]; HNF4A (BIND) [PMID 14988562]; HS1BP3 (BioGRID) [PMID 33961781]; KAT14 (BioGRID) [PMID 24981860]; KAT2A (BioGRID) [PMID 17967894, 24981860, 31753913]; KAT2B (BioGRID/HPRD) [PMID 11564863, 24981860, 31753913]; KLF6 (IntAct/BioGRID) [PMID 35140242]; KPNA1 (BioGRID) [PMID 33961781]; MAD2L2 (BioGRID) [PMID 30154076]; MAMDC4 (BioGRID) [PMID 33961781]; MBIP (BioGRID) [PMID 24981860]; MED1 (BioGRID) [PMID 17967894]; MED16 (BioGRID) [PMID 17967894]; MED17 (BioGRID) [PMID 17967894]; MYC (IntAct/BioGRID) [PMID 30415952, 35140242]; MYCL (IntAct/BioGRID) [PMID 28514442, 33961781]; NR3C1 (BioGRID) [PMID 31182584]; PCDH20 (IntAct/BioGRID) [PMID 28514442, 33961781]; PLAC1 (IntAct/BioGRID) [PMID 26186194, 28514442, 33961781]; PLEKHA4 (BioGRID) [PMID 31091453]; PRAMEF9 (BioGRID) [PMID 33961781].
SUPT7L interacts with PTN (IntAct/BioGRID/HPRD) [PMID 16169070]; RHOBTB1 (BioGRID) [PMID 31871319]; SERTAD1 (BioGRID) [PMID 17141982]; SERTAD2 (BioGRID) [PMID 17141982]; SF3B3 (BioGRID/HPRD) [PMID 11564863, 35271311]; SF3B5 (BioGRID) [PMID 35271311]; SGF29 (IntAct/BioGRID) [PMID 20850016, 24981860, 26186194, 26496610, 28514442, 33961781]; SIRT1 (BioGRID) [PMID 23382074]; SUPT20H (BioGRID) [PMID 24981860, 33961781]; SUPT3H (BioGRID/HPRD) [PMID 11564863, 17967894, 23044487, 24981860]; TADA1 (IntAct/BioGRID/HPRD) [PMID 11564863, 24981860, 26186194, 28514442, 33961781]; TADA2A (BioGRID) [PMID 24981860]; TADA2B (IntAct/BioGRID) [PMID 24981860, 26186194, 28514442, 33961781]; TADA3 (IntAct/BioGRID/HPRD) [PMID 11564863, 24981860, 26186194, 28514442, 33961781]; TAF10 (BioGRID/HPRD) [PMID 11564863, 15870280, 17375202, 17643375, 19114550, 24981860]; TAF12 (BioGRID/HPRD) [PMID 11564863, 24981860, 33961781, 35271311]; TAF5L (BioGRID/HPRD) [PMID 11564863, 24981860]; TAF6L (IntAct/BioGRID/HPRD) [PMID 11564863, 24981860, 28514442, 33961781]; TAF8 (BioGRID) [PMID 17375202]; TAF9 (BioGRID/HPRD) [PMID 11564863, 17967894, 24981860]; TAF9B (BioGRID) [PMID 24981860]; TBP (BioGRID) [PMID 35271311]; TERF2IP (BioGRID) [PMID 34079125]; TP53 (BioGRID) [PMID 18250150]; TRRAP (IntAct/BioGRID/HPRD) [PMID 11564863, 24981860, 26496610, 35271311].
SUPT7L interacts with UBE2I (BioGRID) [PMID 15561718]; USP22 (IntAct/BioGRID) [PMID 19615732, 24981860, 35271311]; USP27X (BioGRID) [PMID 24981860]; USP51 (BioGRID) [PMID 24981860]; WDR37 (BioGRID) [PMID 24981860]; YEATS2 (BioGRID) [PMID 24981860]; ZMYM2 (BioGRID) [PMID 32891193]; ZZZ3 (BioGRID) [PMID 24981860].
SUPT7L is affected by zinc atom (IntAct) [PMID 11564863, 14681455, 15115762, 18206972, 18250150, 18936164 and 8 more].
SUPT7L is in a complex with ADA (CORUM) [PMID 26468280]; ATXN7 (IntAct/CORUM) [PMID 11564863, 14681455, 15115762, 18206972, 18250150, 18838386 and 9 more]; ATXN7L1 (CORUM) [PMID 26468280]; ATXN7L2 (CORUM) [PMID 26468280]; ATXN7L3 (IntAct/CORUM) [PMID 11564863, 14681455, 15115762, 18206972, 18250150, 18838386 and 10 more]; ENY2 (IntAct/CORUM) [PMID 11564863, 14681455, 15115762, 18206972, 18250150, 18838386 and 9 more]; KAT2A (IntAct/CORUM) [PMID 11564863, 14681455, 15115762, 18206972, 18250150, 18838386 and 10 more]; KAT2B (IntAct) [PMID 11564863, 14681455, 15115762, 18206972, 18250150, 18936164 and 8 more]; SAP130 (CORUM) [PMID 18838386]; SF3B3 (IntAct/CORUM) [PMID 11564863, 14681455, 15115762, 18206972, 18250150, 18936164 and 8 more]; SF3B5 (IntAct) [PMID 11564863, 14681455, 15115762, 18206972, 18250150, 18936164 and 8 more]; SGF29 (IntAct/CORUM) [PMID 11564863, 14681455, 15115762, 18206972, 18250150, 18838386 and 10 more]; SUPT20H (IntAct/CORUM) [PMID 11564863, 14681455, 15115762, 18206972, 18250150, 18838386 and 10 more]; SUPT3H (IntAct/CORUM) [PMID 11564863, 14681455, 15115762, 18206972, 18250150, 18838386 and 10 more]; TADA1 (IntAct/CORUM) [PMID 11564863, 14681455, 15115762, 18206972, 18250150, 18838386 and 9 more]; TADA2B (IntAct/CORUM) [PMID 11564863, 14681455, 15115762, 18206972, 18250150, 18838386 and 10 more]; TADA3 (IntAct/CORUM) [PMID 11564863, 14681455, 15115762, 18206972, 18250150, 18838386 and 10 more]; TAF10 (IntAct/CORUM) [PMID 11564863, 14681455, 15115762, 18206972, 18250150, 18838386 and 10 more]; TAF12 (IntAct/CORUM) [PMID 11564863, 14681455, 15115762, 18206972, 18250150, 18838386 and 10 more]; TAF5L (IntAct/CORUM) [PMID 11564863, 14681455, 15115762, 18206972, 18250150, 18838386 and 10 more]; TAF6L (IntAct/CORUM) [PMID 11564863, 14681455, 15115762, 18206972, 18250150, 18838386 and 10 more]; TAF9 (IntAct/CORUM) [PMID 11564863, 14681455, 15115762, 18206972, 18250150, 18838386 and 10 more]; TAF9B (CORUM) [PMID 26468280]; TRRAP (IntAct/CORUM) [PMID 11564863, 14681455, 15115762, 18206972, 18250150, 18838386 and 10 more]; USP22 (IntAct/CORUM) [PMID 11564863, 14681455, 15115762, 18206972, 18250150, 18838386 and 10 more].